Organism: Homo sapiens
Source: ChEA3 tissue library, osteoblast
Content: genes co-expressed with the factor in samples of this tissue

Co-expressed genes (300):
XAGE1B, HES6, PYDC1, TUBA3C, NKX2-5, HMGB2, IGDCC3, FOXO1B, SCN10A, CLEC2A, MSLNL, EMC3-AS1, CENPA, GAGE12E, HHATL, NUP62CL, C2orf78, ITGA2B, RBM17, LMOD3, ENY2, MND1, MAGOH, TMSB15B, FOXA2,
CCNA1, OIP5, CENPW, RP11-380D15.2, TNNT1, AGR2, RCSD1, SNRPE, TMSB15A, MYT1, TPRKB, GZMA, CDKN3, LSM7, PBK, EID2B, GNGT2, C9orf40, ACYP1, OTOP2, CT55, MGAM2, NUF2, KRT8P7, TROAP,
KCNJ11, CETN3, CENPQ, NEUROG2, EEF1AKMT2, RP11-345F18.1, DSCR4, MED30, EXOSC3, BCCIP, COCH, SNRPD1, LSM5, IFT25, GCSH, SLIRP, ARHGEF39, NDUFAF8, RPS24, OARD1, RP11-206P5.2, MAGOHB, ITGB3BP, USP17L6P, ATP23,
LRR1, RP9, TEX101, OR5BD1P, SEM1, SSX2, COX6C, PRAMEF33, RP11-44M6.3, SIVA1, C19orf81, OR4F17, OR1I1, HMGB1P17, KRT18P27, GCNT1P5, DMC1, CENPU, SPATA31D4, ZNF3, MRPS18C, FAM184A, OR7E156P, TRPM6, DSCAML1,
RPL36A, WNT10A, SHISA8, CENPH, PDCD5, MXD3, CENPN, KRT17, TAAR4P, CALML4, SNRPF, RP3-499B10.3, HSPE1, GKAP1, PIN4, SS18L2, ECEL1P1, POU2F3, OR11M1P, SV2C, NDUFB3, RP11-417L14.1, CMC2, RBIS, TMEM160,
UBE2T, RP11-398J16.1, PCLAF, RAB13, PET100, RP11-570L14.1, LRAT, TRIM7, MTND2P12, MRPL13, IGHG1, RP13-726E6.2, LGALS4, IGLV2-23, C5orf63, GNA15, SLC2A4, RP11-641C17.4, RGS6, PAIP2B, MAFA, RTF1, BTBD17, SUMO1, MCMDC2,
IGKV1D-17, RHOV, ANP32E, S100A2, RPL11, OR2T35, KIAA1210, HBA1, BCAS2, ITGAE, LSM6, HES2, DEPDC7, ANKRD39, AC131097.4, NDUFC1, SLC22A6, RPS17, METTL5, PRR23C, RP11-583F24.3, MIX23, RP11-169D4.3, SELENOH, TNNI3,
SVIP, RPL7, RPL31, UGT2B4, MNS1, BOLA3, DNAJC19, SIGLEC22P, KGD4, DOCK8-AS1, OR1D3P, LAGE3, NUDCD2, RP11-229P13.2, SF3B6, DBIL5P, FSD2, TZMP1, CKS2, DNLZ, LRRC26, AC090498.1, ARMCX7P, SCRT2, PRAP1,
KLK2, OR1E3, RP11-693I21.1, RPL19P18, RP11-690D19.1, AC092933.4, AAMDC, RPL26, ABHD17AP3, PFDN6, UGT2B27P, CCDC34, CTRC, SYCE1L, GGT2P, RP11-203M5.6, GPM6A, NEK2, UQCC5, ACSL6, C22orf39, CDC26, TUBB8P4, SNRPA1, HMGB3,
XPA, GCHFR, NDUFC2, TMEM52, TRIM43B, RP11-613M5.2, RPL7P61, ATP5MJ, DEMA1, SAC3D1, CHCHD1, RUMY2, ADGRE1, B3GALT1, LIPE, PROP1, MLIP, NDUFS4, IL22RA2, KRTAP10-2, MRPS28, SLC22A10, ATP5IF1, TOMM5, GOLM2P1,
SURF2, INSM2, PSMA3, MRPS22, GMNN, RP11-54C4.2, PKP4P1, RAD51C, LSM3, NANOGP1, RAB44, SH2D6, COA6, TSLIG1, NSMCE4A, NCR1, ST8SIA5, MRPS17, ANKRD18B, RPL36AL, POLR3K, CYSRT1, SRP9, GPR19, RPL37,
RP11-820K3.3, NENF, NDUFS5, SSBP1, COX11, FKBP3, HNRNPA1P3, ATP5MK, PDLIM1P1, TEX47, BOLA2B, IFI27L1, RBX1, C1orf167, CFAP144P1, CTB-25J19.1, REM2, OR7E145P, AMMECR1LP1, FCAMR, ZNF138, SNF8, CYP4F2, TARM1, EEF1E1

Transcription factor: PAX2 (paired box 2)
